glucosestimulated
Homo sapiens, Harmonizome dataset GeneRIF Biological Term Annotations

Set type: biological term
Association: gene-biological term associations from literature-supported statements describing functions of genes
Measurement: association by literature curation

Genes (53):
- DDAH2 (DDAH family member 2, ADMA-independent)
- TRPV4 (transient receptor potential cation channel subfamily V member 4)
- NME1 (NME/NM23 nucleoside diphosphate kinase 1)
- GCG (glucagon)
- GNAT3 (G protein subunit alpha transducin 3)
- KCNJ11 (potassium inwardly rectifying channel subfamily J member 11)
- IGF2BP2 (insulin like growth factor 2 mRNA binding protein 2)
- DERL1 (derlin 1)
- KCNB1 (potassium voltage-gated channel subfamily B member 1)
- UCP2 (uncoupling protein 2)
- MAP4K4 (mitogen-activated protein kinase kinase kinase kinase 4)
- CCL2 (C-C motif chemokine ligand 2)
- FNTA (farnesyltransferase, CAAX box, subunit alpha)
- ACADS (acyl-CoA dehydrogenase short chain)
- HNF4A (hepatocyte nuclear factor 4 alpha)
- SNAPIN (SNAP associated protein)
- CDKAL1 (CDKAL1 threonylcarbamoyladenosine tRNA methylthiotransferase)
- KCNA7 (potassium voltage-gated channel subfamily A member 7)
- PCSK2 (proprotein convertase subtilisin/kexin type 2)
- INS (insulin)
- DRD2 (dopamine receptor D2)
- MIR145 (microRNA 145)
- GCK (glucokinase)
- LPL (lipoprotein lipase)
- GIP (gastric inhibitory polypeptide)
- PTBP1 (polypyrimidine tract binding protein 1)
- MTNR1B (melatonin receptor 1B)
- RAP1A (RAP1A, member of RAS oncogene family)
- STX1A (syntaxin 1A)
- HNF1A (HNF1 homeobox A)
- BRS3 (bombesin receptor subtype 3)
- KLF11 (KLF transcription factor 11)
- GPR119 (G protein-coupled receptor 119)
- HMGN3 (high mobility group nucleosomal binding domain 3)
- UCP3 (uncoupling protein 3)
- TAS1R3 (taste 1 receptor member 3)
- ARAP1 (ArfGAP with RhoGAP domain, ankyrin repeat and PH domain 1)
- G6PC2 (glucose-6-phosphatase catalytic subunit 2)
- PLA2G6 (phospholipase A2 group VI)
- ACLY (ATP citrate lyase)
- VPS13C (vacuolar protein sorting 13 homolog C)
- TAS1R2 (taste 1 receptor member 2)
- TRPM2 (transient receptor potential cation channel subfamily M member 2)
- NKX6-1 (NK6 homeobox 1)
- NPHS1 (NPHS1 adhesion molecule, nephrin)
- ADCY10 (adenylate cyclase 10)
- IRS2 (insulin receptor substrate 2)
- ABCA1 (ATP binding cassette subfamily A member 1)
- IDS (iduronate 2-sulfatase)
- COX10 (cytochrome c oxidase assembly factor heme A:farnesyltransferase COX10)
- PYY (peptide YY)
- GIPR (gastric inhibitory polypeptide receptor)
- KCNK3 (potassium two pore domain channel subfamily K member 3)
